Organism: Drosophila melanogaster
Source: Alliance of Genome Resources curated wild-type expression

Genes expressed here (4):
- ap (apterous): (adult stage, in situ reporter) PMID:18403201
- ChAT (Choline acetyltransferase): (adult stage, in situ reporter) PMID:21120933
- GluClalpha (Glutamate-gated chloride channel subunit alpha): (adult stage, transcript expression) PMID:31535971
- Rdl (Resistant to dieldrin): (adult stage, transcript expression) PMID:31535971

Structure: transmedullary neuron Tm1
Transmedullary narrow field neuron that terminates in lobula layer 1 with a bleb-type terminal arborization and that has fine arborizations in medulla layer M2 and bleb-type arborizations in M3 and M9 (Fischbach and Dittrich, 1989; Takemura et al., 2011). In the medulla, it receives strong synaptic input from lamina monopolar neuron L2 (Takemura et al., 2011; Takemura et al., 2013). It outputs onto T5 neurons (Shinomiya et al., 2019). It is a cholinergic neuron (Varija Raghu et al., 2011; Shinomiya et al., 2014). There is usually one of these cells per optic column (Nern et al., 2025).
Identifier: FBbt:00003789
Synonyms: Tm1
Parent terms: is a narrow field transmedullary neuron; is a Notch ON hemilineage secondary neuron; is a adult cholinergic neuron
